Organism: Homo sapiens
Source: Harmonizome dataset CTD Gene-Chemical Interactions
Set type: chemical
Association: gene-chemical associations by manual literature curation
Measurement: association by literature curation

Genes (33):
- CYP2E1 (cytochrome P450 family 2 subfamily E member 1)
- SLC17A7 (solute carrier family 17 member 7)
- CCL5 (C-C motif chemokine ligand 5)
- TNF (tumor necrosis factor)
- CYP2C9 (cytochrome P450 family 2 subfamily C member 9)
- CYP2C19 (cytochrome P450 family 2 subfamily C member 19)
- MAPK14 (mitogen-activated protein kinase 14)
- KCNH2 (potassium voltage-gated channel subfamily H member 2)
- CYP2A6 (cytochrome P450 family 2 subfamily A member 6)
- SMPD1 (sphingomyelin phosphodiesterase 1)
- TAAR1 (trace amine associated receptor 1)
- GRK2 (G protein-coupled receptor kinase 2)
- NR3C1 (nuclear receptor subfamily 3 group C member 1)
- SLC22A2 (solute carrier family 22 member 2)
- HTR1A (5-hydroxytryptamine receptor 1A)
- NFE2L2 (NFE2 like bZIP transcription factor 2)
- CYP2D6 (cytochrome P450 family 2 subfamily D member 6 (gene/pseudogene))
- SLC6A2 (solute carrier family 6 member 2)
- DDIT3 (DNA damage inducible transcript 3)
- MAPK1 (mitogen-activated protein kinase 1)
- CASP3 (caspase 3)
- PLCB1 (phospholipase C beta 1)
- CASP9 (caspase 9)
- BCL2 (BCL2 apoptosis regulator)
- PPP1R15A (protein phosphatase 1 regulatory subunit 15A)
- TAC1 (tachykinin precursor 1)
- HTR2A (5-hydroxytryptamine receptor 2A)
- CYP3A4 (cytochrome P450 family 3 subfamily A member 4)
- MAPK3 (mitogen-activated protein kinase 3)
- IFNA1 (interferon alpha 1)
- IL1B (interleukin 1 beta)
- GRK3 (G protein-coupled receptor kinase 3)
- DBH (dopamine beta-hydroxylase)

Gene list: Desipramine
A dibenzoazepine consisting of 10,11-dihydro-5H-dibenzo[b,f]azepine substituted on nitrogen with a 3-(methylamino)propyl group. (Chemical Entities of Biological Interest Ontology, CHEBI_47781)
Link: http://ctdbase.org/detail.go?type=chem&acc=D003891
